Factor: GTF2A2 (general transcription factor IIA subunit 2)
Species: Homo sapiens
Database: GTRD 20.06
Method: at least one ChIP-seq meta-cluster of the factor in the promoter, -1000 to +100 bp from the transcription start site

Bound genes (647):
AC004908.2, AC004917.1, AC009961.1, AC012313.9, AC015908.4, AC022098.4, AC034102.3, AC087239.1, AC092143.2, AC093503.1, AC103591.3, AC118553.1, AC120024.1, AC125603.3, AC126175.2, AC245014.3, AC245052.1, ACTB, ACTG1, ADARB1, ADAT2, AFF1, AJUBA, AK2, AL122008.1,
AL137802.2, AL162171.1, AL353604.1, AL358933.1, AL360012.1, AL450468.2, ALG3, AMD1, ANXA2, AP000769.2, AP1G1, APTX, ARL15, ARPC5L, ASAP3, ATAD2, ATF3, ATF4, ATF5, ATF7IP2, ATP1B2, AZIN1, AZIN2, BAIAP2, BAIAP2-DT,
BANCR, BCDIN3D-AS1, BEX4, BMS1, BMS1P4, BMS1P4-AGAP5, BRD2, BRPF3, BRWD1, BTBD1, BTG1, BX284668.6, C11orf98, C12orf57, C16orf46, C17orf75, C19orf38, C19orf48P, C6orf89, CA8, CALM1, CALM2, CALM3, CALR, CARD8-AS1,
CARS2, CBX5, CCDC136, CCDC144NL, CCDC8, CCDC80, CCDC97, CCN1, CCNG2, CCNI, CDC42SE1, CDCA2, CDKN1A, CEBPA, CEBPA-DT, CEBPB, CENPP, CEP95, CHCHD7, CIRBP, CLASP1, CLASRP, CLPX, COPS7B, COX16,
COX20, CPNE2, CRYBG2, CSKMT, CSNK2B, CSRP1, CSRP1-AS1, CTNNB1, CYCS, CYTH2, DDIT3, DDR1, DDX3X, DDX5, DEPP1, DHX30, DIP2A, DNAJA1, DNAJB1, DNAJB4, DUSP1, DYNC1LI1, ECE2, EEF1A1, EEF1D,
EEF2, EFCAB7, EGFL7, EGR1, EHD1, EIF1, EIF2D, EIF4A2, EIF5, ENSG00000120709, ENSG00000169084, ENSG00000181222, ENSG00000200084, ENSG00000206828, ENSG00000216775, ENSG00000223508, ENSG00000224467, ENSG00000226419, ENSG00000228791, ENSG00000229947, ENSG00000232783, ENSG00000233098, ENSG00000233396, ENSG00000233529, ENSG00000237643,
ENSG00000237753, ENSG00000243193, ENSG00000245059, ENSG00000245322, ENSG00000245904, ENSG00000245910, ENSG00000246560, ENSG00000253320, ENSG00000253603, ENSG00000254275, ENSG00000255198, ENSG00000255432, ENSG00000255513, ENSG00000255568, ENSG00000257135, ENSG00000257830, ENSG00000258017, ENSG00000258101, ENSG00000258186, ENSG00000258457, ENSG00000259132, ENSG00000259788, ENSG00000259899, ENSG00000261071, ENSG00000261304,
ENSG00000263020, ENSG00000265313, ENSG00000266929, ENSG00000267990, ENSG00000271888, ENSG00000273269, ENSG00000273734, ENSG00000278050, ENSG00000278144, ENSG00000281010, ENSG00000281311, EOGT, EPC1, EPC1-AS1, EXT1, FASN, FBXL13, FOS, FOSB, FSCN1, FTL, FUS, G3BP1, GABPB2, GADD45B,
GADD45G, GDI1, GEMIN6, GFI1B, GLUD1P3, GLUL, GNG4, GOLGA3, GPANK1, GPSM3, GTF2B, GTF2H4, GTF3C5, GTF3C6, H1-10, H1-4, H2AC11, H2AC17, H2AC4, H2AC6, H2AX, H2AZ1, H2BC11, H2BC17, H2BC18,
H2BC4, H3-3B, H3C1, H3C12, H3C13, H4C2, H4C3, H4C5, HEMK1, HERPUD1, HES1, HLA-E, HMGN2, HNRNPA1, HOMER1, HP1BP3, HSP90AA1, HSP90AB1, HSPA1A, HSPA1B, HSPA1L, HUS1, ID1, ID2, ID2-AS1,
IER3, IER5, IFRD1, IKBKB-DT, IL4I1, IMPACT, ING1, IPO9-AS1, IPPK, ITGB3BP, ITPR1, ITPR1-DT, JARID2, JPT1, JSRP1, JUNB, JUND, KCTD10, KCTD9, KDM4B, KDM5C, KLF6, KMT2A, KMT5B, LBH,
LDHA, LINC00240, LINC00624, LINC00869, LINC01029, LINC01547, LINC01732, LINC02506, LITATS1, LOC100652758, LOC101929270, LOC105369167, LOC105372430, LOC105372705, LOC105379109, LOC124900476, LOC124900530, LOC124904154, LOC124904613, LOC124904631, LOC124904634, LOC124904669, LRP6, LRSAM1, LSM10,
LZIC, MAF1, MAFA, MAG, MAIP1, MALAT1, MARCHF7, MAT2A, MAU2, MBD6, MBTPS2, MCL1, MCU, MFSD11, MIA3, MIDN, MIR142HG, MIR3188, MIR3190, MIR320A, MIR4515, MIR4522, MIR4754, MIR4766, MIR5087,
MIR5188, MIR548AW, MITD1, MKNK2, MPLKIP, MRFAP1L2, MRPL13, MRPL30, MRPL39, MRPL48, MRPS18B, MTBP, MTF2, MTRFR, MYC, MYLIP, NAGLU, NASP, NBPF12, NCKAP5L, NDUFS2, NDUFS7, NEAT1, NEU3, NFE4,
NKIRAS1, NLRP1, NMNAT1, NOL7, NOL8, NOSIP, NPL, NPM1, NRIP3, NRIP3-DT, NSD1, NSL1, NUP62, NUSAP1, NXF1, OAZ1, ODC1, OIP5, OPLAH, PABPC1, PABPC4, PACSIN2, PCBP1-AS1, PDE4DIPP6, PDE6D,
PEX3, PIEZO1, PIK3R3, PIM3, PLAG1, PLEKHM3, PLXNA3, PNPLA1, POLDIP3, POLR3D, POU2F3, PPIA, PPP1R10, PPP1R15A, PPP5D1P, PPT1, PRDX1, PRDX2, PRKAR1B, PRMT1, PSMC3, PSMG3, PSMG3-AS1, PTGER3, PTPN21,
PTPN7, PXN-AS1, RADIL, RBBP4, RBL1, RCOR3, REN, REV3L, RFPL4B, RGS2, RIN3, RIPK1, RNU1-1, RNU1-108P, RNU11, RNU12, RNU2-2, RNU2-63P, RNU4-1, RNU4-2, RNU4ATAC, RNU5A-1, RNU5A-8P, RNU5B-1, RNU5D-1,
RNU5E-1, RNU5E-4P, RNU5E-6P, RNU5F-1, RNU7-1, RNVU1-14, RNVU1-15, RNVU1-18, RNVU1-19, RNVU1-2, RNVU1-21, RNVU1-22, RNVU1-23, RNVU1-26, RNVU1-27, RNVU1-28, RNVU1-2A, RNVU1-3, RNVU1-31, RNVU1-34, RNVU1-4, RNVU1-6, RNVU1-7, RPL10, RPL10A,
RPL11, RPL12, RPL13, RPL15, RPL18, RPL22L1, RPL24, RPL28, RPL29, RPL3, RPL35, RPL36, RPL37A, RPL37A-DT, RPL38, RPL4, RPL8, RPLP0, RPLP1, RPS12, RPS18, RPS2, RPS20, RPS24, RPS26,
RPS27, RPS3, RPS3A, RPS5, RPS6, RPS7, RPS8, RPS9, RPSA, RRM2, RTF1, SAMD9L, SAMMSON, SAR1B, SAT1, SAT1-DT, SAV1, SDC4, SEC13, SEC14L1, SEC24C, SELENBP1, SELENOP, SENP6, SERPINB9,
SFPQ, SFTA2, SFXN3, SGK1, SH2B1, SHARPIN, SKP1, SLC13A3, SLC16A1, SLC20A1, SLC25A4, SLC25A5, SLC25A5-AS1, SLC25A6, SLC27A5, SLC35A3, SLC3A2, SLC4A1AP, SLC9A1, SLX9, SMG1P3, SMG8, SNAI1, SNHG1, SNHG12,
SNHG17, SNHG19, SNHG20, SNHG25, SNHG32, SNHG5, SNHG7, SNHG8, SNORA16A, SNORA24, SNORA50C, SNORA57, SNORA78, SNORD101, SNORD104, SNORD118, SNORD13, SNORD15A, SNORD25, SNORD26, SNORD27, SNORD43, SNORD46, SNORD48, SNORD50B,
SNORD54, SNORD55, SNORD60, SNRNP27, SOCS1, SOCS3, SOCS3-DT, SPDYC, SPHK2, SPTAN1, SQSTM1, SRSF2, SRSF3, SRSF6, SRSF7, SS18, SSBP2, SSR4P1, STRIP1, SUGCT, SUGP1, SUPT7L, SYT7, TAF4, TANK,
TATDN3, TCF3, TENT5C-DT, TFAP2A, TFRC, THEM4, THRB, TIGD5, TIMM50, TMA16, TMED1, TMEM14B, TMPO, TMSB10, TMSB4X, TNFSF9, TNPO3, TNRC6C, TOB1, TOB1-AS1, TPI1, TPI1P2, TRAF3IP2-AS1, TRAF7, TRDMT1,
TSC1, TSLIG1, TTI2, TUBA1B, TUBA1C, TUBB2A, TUBB3, TUBB4B, TULP2, TVP23B, TYW2, TYW5, UAP1, UBB, UBC, UBE2D3, UBE2S, UBE3B, UBIAD1, UCA1, UFL1, UQCRC2, USPL1, VARS2, VDAC2,
VGF, VIM, VPS52, VTI1A, WDR74, WSB1, Z93241.1, ZBTB4, ZBTB45, ZC3H12A, ZC3H6, ZDHHC6, ZFP36, ZNF143, ZNF143-AS1, ZNF518A, ZNF596, ZNF689, ZSCAN16-AS1, ZSCAN31, ZSWIM6, ZWILCH
